abnormal circulating free fatty acids level
Mus musculus (genes given as human orthologs), Harmonizome dataset MPO Gene-Phenotype Associations

any anomaly in the blood concentrations of the fatty acids which occur in plasma as a result of lipolysis in adipose tissue or when plasma triacyglycerols are taken into tissues (Mammalian Phenotype Ontology, MP_0001553)

Link: http://www.informatics.jax.org/searches/Phat.cgi?id=MP:0001553
Set type: phenotype
Association: gene-phenotype associations from phenotyping studies of knockout mice
Measurement: association by various assays depending on phenotype

Genes (123):
- MGAT4A (alpha-1,3-mannosyl-glycoprotein 4-beta-N-acetylglucosaminyltransferase A)
- AGPAT2 (1-acylglycerol-3-phosphate O-acyltransferase 2)
- LIPA (lipase A, lysosomal acid type)
- SLC27A5 (solute carrier family 27 member 5)
- LDLR (low density lipoprotein receptor)
- PABPC4 (poly(A) binding protein cytoplasmic 4)
- MC4R (melanocortin 4 receptor)
- TYK2 (tyrosine kinase 2)
- CCL13 (C-C motif chemokine ligand 13)
- PNPLA2 (patatin like domain 2, triacylglycerol lipase)
- NRCAM (neuronal cell adhesion molecule)
- ACADL (acyl-CoA dehydrogenase long chain)
- FOXO1 (forkhead box O1)
- CBL (Cbl proto-oncogene)
- NOS3 (nitric oxide synthase 3)
- BSCL2 (BSCL2 lipid droplet biogenesis associated, seipin)
- EPM2A (EPM2A glucan phosphatase, laforin)
- CCDC80 (coiled-coil domain containing 80)
- ZEB1 (zinc finger E-box binding homeobox 1)
- SCP2 (sterol carrier protein 2)
- OSMR (oncostatin M receptor)
- ADRA1B (adrenoceptor alpha 1B)
- PRPSAP2 (phosphoribosyl pyrophosphate synthetase associated protein 2)
- BBS12 (Bardet-Biedl syndrome 12)
- STARD10 (StAR related lipid transfer domain containing 10)
- NPY1R (neuropeptide Y receptor Y1)
- RARRES2 (retinoic acid receptor responder 2)
- CRHR2 (corticotropin releasing hormone receptor 2)
- CRTC1 (CREB regulated transcription coactivator 1)
- ANKRD26 (ankyrin repeat domain 26)
- HADH (hydroxyacyl-CoA dehydrogenase)
- NSUN2 (NOP2/Sun RNA methyltransferase 2)
- PLIN2 (perilipin 2)
- TLR2 (toll like receptor 2)
- NCOA3 (nuclear receptor coactivator 3)
- UCP3 (uncoupling protein 3)
- RNF7 (ring finger protein 7)
- TNFAIP1 (TNF alpha induced protein 1)
- APC (APC regulator of Wnt signaling pathway)
- CSF2 (colony stimulating factor 2)
- DNAJC15 (DnaJ heat shock protein family (Hsp40) member C15)
- SGMS2 (sphingomyelin synthase 2)
- GNAS (GNAS complex locus)
- BCO1 (beta-carotene oxygenase 1)
- GCK (glucokinase)
- ACOT13 (acyl-CoA thioesterase 13)
- CIDEB (cell death inducing DFFA like effector b)
- NMU (neuromedin U)
- CEBPB (CCAAT enhancer binding protein beta)
- HNF4A (hepatocyte nuclear factor 4 alpha)
- ADCYAP1 (adenylate cyclase activating polypeptide 1)
- PDE3B (phosphodiesterase 3B)
- PHYH (phytanoyl-CoA 2-hydroxylase)
- NR1H4 (nuclear receptor subfamily 1 group H member 4)
- INPP5K (inositol polyphosphate-5-phosphatase K)
- MLXIPL (MLX interacting protein like)
- CTF1 (cardiotrophin 1)
- PRKCI (protein kinase C iota)
- LONRF3 (LON peptidase N-terminal domain and ring finger 3)
- PPARG (peroxisome proliferator activated receptor gamma)
- MTRF1L (mitochondrial translation release factor 1 like)
- PPM1L (protein phosphatase, Mg2+/Mn2+ dependent 1L)
- FFAR2 (free fatty acid receptor 2)
- DGAT2 (diacylglycerol O-acyltransferase 2)
- FOXA2 (forkhead box A2)
- NCOR1 (nuclear receptor corepressor 1)
- MYO7A (myosin VIIA)
- NUAK2 (NUAK family kinase 2)
- COQ4 (coenzyme Q4)
- ACTB (actin beta)
- SIRT6 (sirtuin 6)
- CAV1 (caveolin 1)
- CES1 (carboxylesterase 1)
- LEPR (leptin receptor)
- CIDEC (cell death inducing DFFA like effector c)
- IRS2 (insulin receptor substrate 2)
- ADIPOQ (adiponectin, C1Q and collagen domain containing)
- PDK4 (pyruvate dehydrogenase kinase 4)
- PPARGC1B (PPARG coactivator 1 beta)
- CRTC3 (CREB regulated transcription coactivator 3)
- G0S2 (G0/G1 switch 2)
- FABP3 (fatty acid binding protein 3)
- BCAT2 (branched chain amino acid transaminase 2)
- FGL1 (fibrinogen like 1)
- CRBN (cereblon)
- CD36 (CD36 molecule (CD36 blood group))
- CREBBP (CREB binding lysine acetyltransferase)
- UCP1 (uncoupling protein 1)
- INPPL1 (inositol polyphosphate phosphatase like 1)
- PLIN5 (perilipin 5)
- THRB (thyroid hormone receptor beta)
- C3 (complement C3)
- PLIN1 (perilipin 1)
- ACSS1 (acyl-CoA synthetase short chain family member 1)
- ANGPTL6 (angiopoietin like 6)
- CYB561 (cytochrome b561)
- PRKAA2 (protein kinase AMP-activated catalytic subunit alpha 2)
- CHD7 (chromodomain helicase DNA binding protein 7)
- AHSG (alpha 2-HS glycoprotein)
- CAVIN1 (caveolae associated protein 1)
- DIXDC1 (DIX domain containing 1)
- DUSP1 (dual specificity phosphatase 1)
- KDM3A (lysine demethylase 3A)
- THEM5 (thioesterase superfamily member 5)
- HRH1 (histamine receptor H1)
- PEX2 (peroxisomal biogenesis factor 2)
- TXNIP (thioredoxin interacting protein)
- HADHA (hydroxyacyl-CoA dehydrogenase trifunctional multienzyme complex subunit alpha)
- ANGPTL3 (angiopoietin like 3)
- CDH23 (cadherin related 23)
- CPT1A (carnitine palmitoyltransferase 1A)
- SLC2A4 (solute carrier family 2 member 4)
- DNAJC5G (DnaJ heat shock protein family (Hsp40) member C5 gamma)
- PEX11A (peroxisomal biogenesis factor 11 alpha)
- IFT80 (intraflagellar transport 80)
- APOA2 (apolipoprotein A2)
- PPARA (peroxisome proliferator activated receptor alpha)
- IRS1 (insulin receptor substrate 1)
- FGF21 (fibroblast growth factor 21)
- TBC1D4 (TBC1 domain family member 4)
- CCDC120 (coiled-coil domain containing 120)
- NR1D2 (nuclear receptor subfamily 1 group D member 2)
- LIPE (lipase E, hormone sensitive type)
